GO term: enzyme inhibitor activity
Species: Xenopus laevis
Database: Gene Ontology annotations
Description: A molecular function regulator that reduces a catalytic activity.
Identifier: GO:0004857
Parent terms: is a enzyme regulator activity; is a molecular function inhibitor activity
Child terms with annotated genes: ornithine decarboxylase inhibitor activity (2); kinase inhibitor activity (17); phosphatase inhibitor activity (27); peptidase inhibitor activity (80); lipase inhibitor activity (9); ubiquitin-protein transferase inhibitor activity (2)
Aspect: molecular function
Evidence codes: IEA electronic annotation; ISS sequence or structural similarity

Genes annotated directly (1):
- scg5.L (secretogranin V L homeolog): enables, ISS

Genes annotated directly: enables, IEA (5):
- apov1.S (apovitellenin 1 gene 1 S homeolog)
- crim1.S (cysteine rich transmembrane BMP regulator 1 (chordin-like) S homeolog)
- serpine1.L (serpin peptidase inhibitor, clade E (nexin, plasminogen activator inhibitor type 1), member 1 L homeolog)
- apov1.2.L (apovitellenin 1 gene 2 L homeolog)
- crim1.L (cysteine rich transmembrane BMP regulator 1 (chordin-like) L homeolog)

Further genes annotated to more specific terms (134):
- a2m.S (alpha-2-macroglobulin S homeolog)
- a2ml3a.L (alpha-2-macroglobulin like 3a gene 1 L homeolog)
- ambp.L (alpha-1-microglobulin/bikunin precursor L homeolog)
- anos1.L (anosmin 1 L homeolog)
- anos1.S (anosmin 1 S homeolog)
- anxa1.2.L (annexin A1 gene 2 L homeolog)
- anxa1.2.S (annexin A1 gene 2 S homeolog)
- anxa1.L (annexin A1 gene 1 L homeolog)
- anxa1.S (annexin A1 gene 1 S homeolog)
- anxa2.L (annexin A2 L homeolog)
- anxa2.S (annexin A2 S homeolog)
- anxa3.L (annexin A3 L homeolog)
- anxa3.S (annexin A3 S homeolog)
- aplp2.L (amyloid beta (A4) precursor-like protein 2 L homeolog)
- aplp2.S (amyloid beta (A4) precursor-like protein 2 S homeolog)
- app.L (amyloid beta precursor protein L homeolog)
- arpp19.L (cAMP regulated phosphoprotein 19kDa L homeolog)
- arpp19.S (cAMP regulated phosphoprotein 19kDa S homeolog)
- atad3a.L (ATPase family, AAA domain containing 3A L homeolog)
- atad3a.S (ATPase family, AAA domain containing 3A S homeolog)
- birc7.S (baculoviral IAP repeat containing 7 S homeolog)
- c3.L (complement C3 L homeolog)
- c4a.L (complement C4A (Rodgers blood group) L homeolog)
- camk2n2.S (calcium/calmodulin-dependent protein kinase II inhibitor 2 S homeolog)
- cdkn1a.L (cyclin-dependent kinase inhibitor 1A L homeolog)
- cdkn1a.S (cyclin-dependent kinase inhibitor 1A S homeolog)
- cdkn1b.S (cyclin-dependent kinase inhibitor 1B (p27, Kip1) S homeolog)
- cdknx.L (cyclin-dependent kinase inhibitor xic1 L homeolog)
- cip2a.L (cellular inhibitor of PP2A L homeolog)
- col6a3.L (collagen type VI alpha 3 chain L homeolog)
- col7a1.L (collagen type VII alpha 1 chain L homeolog)
- col7a1.S (collagen type VII alpha 1 chain S homeolog)
- cst3.L (cystatin C L homeolog)
- cst3.S (cystatin C S homeolog)
- cst7.L (cystatin F L homeolog)
- cst7.S (cystatin F S homeolog)
- ctsf.L (cathepsin F L homeolog)
- ensa.S (endosulfine alpha S homeolog)
- fbxo5.L (F-box protein 5 L homeolog)
- fbxo5.S (F-box protein 5 S homeolog)
- fetub.L (fetuin B L homeolog)
- fetub.S (fetuin B S homeolog)
- gckr.L (glucokinase regulator L homeolog)
- hexim1.L (hexamethylene bis-acetamide inducible 1 L homeolog)
- hexim1.S (hexamethylene bis-acetamide inducible 1 S homeolog)
- hrg.L (histidine rich glycoprotein L homeolog)
- inka1.L (inka box actin regulator 1 L homeolog)
- inka1.S (inka box actin regulator 1S homeolog)
- inka2.L (inka box actin regulator 2 L homeolog)
- itih2.L (inter-alpha-trypsin inhibitor heavy chain 2 L homeolog)
- itih2.S (inter-alpha-trypsin inhibitor heavy chain 2 S homeolog)
- itih5.L (inter-alpha-trypsin inhibitor heavy chain family member 5 L homeolog)
- itih5.S (inter-alpha-trypsin inhibitor heavy chain family member 5 S homeolog)
- kng1.L (kininogen 1 L homeolog)
- kng1.S (kininogen 1 S homeolog)
- lxn.L (latexin L homeolog)
- lxn.S (latexin S homeolog)
- mrtfa.L (myocardin related transcription factor A L homeolog)
- oaz1.S (ornithine decarboxylase antizyme 1 S homeolog)
- oaz2.S (ornithine decarboxylase antizyme 2 S homeolog)
- ovos5d.L (ovostatin 5D L homeolog)
- pabir2.L (PABIR family member 2 L homeolog)
- pabir3.L (PABIR family member 3 L homeolog)
- pabir3.S (PABIR family member 3 S homelog)
- phactr1.L (phosphatase and actin regulator 1 L homeolog)
- phactr2.L (phosphatase and actin regulator 2 L homeolog)
- phactr3.L (phosphatase and actin regulator 3 L homeolog)
- phactr3.S (phosphatase and actin regulator 3 S homeolog)
- pkia.S (protein kinase (cAMP-dependent, catalytic) inhibitor alpha S homeolog)
- pkib.L (protein kinase (cAMP-dependent, catalytic) inhibitor beta L homeolog)
- pkig.L (protein kinase (cAMP-dependent, catalytic) inhibitor gamma L homeolog)
- pkig.S (protein kinase (cAMP-dependent, catalytic) inhibitor gamma S homeolog)
- ppp1r11.L (protein phosphatase 1 regulatory inhibitor subunit 11 L homeolog)
- ppp1r11.S (protein phosphatase 1 regulatory inhibitor subunit 11 S homeolog)
- ppp1r14b.L (protein phosphatase 1 regulatory inhibitor subunit 14B L homeolog)
- ppp1r14b.S (protein phosphatase 1 regulatory inhibitor subunit 14B S homeolog)
- ppp1r14c.L (protein phosphatase 1 regulatory inhibitor subunit 14C L homeolog)
- ppp1r17.L (protein phosphatase 1 regulatory subunit 17 L homeolog)
- ppp1r1a.L (protein phosphatase 1 regulatory inhibitor subunit 1A L homeolog)
- ppp1r1a.S (protein phosphatase 1 regulatory inhibitor subunit 1A S homeolog)
- ppp1r1b.S (protein phosphatase 1 regulatory inhibitor subunit 1B S homeolog)
- ppp1r1c.L (protein phosphatase 1 regulatory inhibitor subunit 1C L homeolog)
- ppp1r2.L (protein phosphatase 1 regulatory inhibitor subunit 2 L homeolog)
- ppp1r2.S (protein phosphatase 1 regulatory inhibitor subunit 2 S homeolog)
- ppp1r26.L (protein phosphatase 1 regulatory subunit 26 L homeolog)
- ppp1r26.S (protein phosphatase 1 regulatory subunit 26 S homeolog)
- psmf1.L (proteasome inhibitor subunit 1 L homeolog)
- rarres1.L (retinoic acid receptor responder (tazarotene induced) 1 L homeolog)
- rarres1.S (retinoic acid receptor responder (tazarotene induced) 1 S homeolog)
- serpina1.L (serpin peptidase inhibitor, clade A (alpha-1 antiproteinase, antitrypsin), member 1 L homeolog)
- serpina1.S (serpin peptidase inhibitor, clade A (alpha-1 antiproteinase, antitrypsin), member 1 S homeolog)
- serpina3.L (serpin peptidase inhibitor, clade A (alpha-1 antiproteinase, antitrypsin), member 3 L homeolog)
- serpina3k.L (serine (or cysteine) proteinase inhibitor, clade A, member 3K L homeolog)
- serpina6.L (serpin family A member 6 L homeolog)
- serpinb1.L (serpin family B member 1 L homeolog)
- serpinb1.S (serpin family B member 1 S homeolog)
- serpinb10.S (serpin peptidase inhibitor, clade B (ovalbumin), member 10 S homeolog)
- serpinb4.L (serpin peptidase inhibitor, clade B (ovalbumin), member 4 L homeolog)
- serpinb5.L (serpin peptidase inhibitor, clade B (ovalbumin), member 5 L homeolog)
- serpinb5.S (serpin peptidase inhibitor, clade B (ovalbumin), member 5 S homeolog)
- serpinb6.L (serpin family B member 6 L homeolog)
- serpinc1.L (serpin peptidase inhibitor, clade C (antithrombin), member 1 L homeolog)
- serpinc1.S (serpin peptidase inhibitor, clade C (antithrombin), member 1 S homeolog)
- serpind1.L (serpin peptidase inhibitor, clade D (heparin cofactor), member 1 L homeolog)
- serpind1.S (serpin peptidase inhibitor, clade D (heparin cofactor), member 1 S homeolog)
- serpine2.L (serpin peptidase inhibitor, clade E (nexin, plasminogen activator inhibitor type 1), member 2 L homeolog)
- serpine2.S (serpin peptidase inhibitor, clade E (nexin, plasminogen activator inhibitor type 1), member 2 S homeolog)
- serpinf1.L (serpin peptidase inhibitor, clade F (alpha-2 antiplasmin, pigment epithelium derived factor), member 1 L homeolog)
- serpinf2.L (serpin peptidase inhibitor, clade F (alpha-2 antiplasmin, pigment epithelium derived factor), member 2 L homeolog)
- serpinf2.S (serpin peptidase inhibitor, clade F (alpha-2 antiplasmin, pigment epithelium derived factor), member 2 S homeolog)
- serpinh1.L (serpin peptidase inhibitor, clade H (heat shock protein 47), member 1, (collagen binding protein 1) L homeolog)
- serpinh1.S (serpin peptidase inhibitor, clade H (heat shock protein 47), member 1, (collagen binding protein 1) S homeolog)
- serpini1.L (serpin family I member 1 L homeolog)
- serpini1.S (serpin family I member 1 S homeolog)
- serpini2.L (serpin peptidase inhibitor, clade I (pancpin), member 2 L homeolog)
- spink2.L (serine peptidase inhibitor Kazal type 2 L homeolog)
- spink2.S (serine peptidase inhibitor Kazal type 2 S homeolog)
- spint1.L (serine peptidase inhibitor, Kunitz type 1 L homeolog)
- spint2.L (serine peptidase inhibitor, Kunitz type, 2 L homeolog)
- tesc.L (tescalcin L homeolog)
- tfpi2.L (tissue factor pathway inhibitor 2 L homeolog)
- tfpi2.S (tissue factor pathway inhibitor 2 S homeolog)
- timp1.L (TIMP metallopeptidase inhibitor 1 L homeolog)
- timp1.S (TIMP metallopeptidase inhibitor 1 S homeolog)
- timp2.L (TIMP metallopeptidase inhibitor 2 L homeolog)
- timp3.L (TIMP metallopeptidase inhibitor 3 L homeolog)
- timp3.S (TIMP metallopeptidase inhibitor 3 S homeolog)
- tinagl1.L (tubulointerstitial nephritis antigen-like 1 L homeolog)
- tinagl1.S (tubulointerstitial nephritis antigen-like 1 S homeolog)
- wfdc1.L (WAP four-disulfide core domain 1 L homeolog)
- wfdc1.S (WAP four-disulfide core domain 1 S homeolog)
- wfikkn2.L (WAP, follistatin/kazal, immunoglobulin, kunitz and netrin domain containing 2 L homeolog)
- XB22169518.L (WAP four-disulfide core domain protein 8-like, whey acidic protein-like L homeolog)
- XB5760648.L (provisional ortholog of phospholipase A2 inhibitor and LY6/PLAUR domain containing L homeolog)
